Organism: Homo sapiens
Source: Harmonizome dataset Pathway Commons Protein-Protein Interactions
Set type: interacting protein
Association: protein-protein associations from low-throughput or high-throughput protein-protein interaction data
Measurement: association by data aggregation

Genes (21):
EP300 ANKRD2 RB1 CREBBP HNF4A SMAD1 KIFBP NRF1 MYC RBL2 ZNF212 ONECUT1 EWSR1 SAP30 UBC TMEM37 MAPK14 SIN3A TCF4 HDAC1 CD2AP

Gene list: HBP1
HMG-box transcription factor 1.  (NCBI Entrez Gene Database, 26959)
Link: http://www.ncbi.nlm.nih.gov/gene/26959
